AXL-IN-13
Homo sapiens, Probes & Drugs

Targets (12):
- AXL (AXL receptor tyrosine kinase): inhibitor; biochemical pActivity 9.2
- CSF1R (colony stimulating factor 1 receptor): biochemical pActivity 7.56
- FLT1 (fms related receptor tyrosine kinase 1): biochemical pActivity 7.85
- FLT3 (fms related receptor tyrosine kinase 3): inhibitor; biochemical pActivity 8.6
- FLT4 (fms related receptor tyrosine kinase 4): biochemical pActivity 7.72
- KIT (KIT proto-oncogene, receptor tyrosine kinase): inhibitor; biochemical pActivity 8.59
- MERTK (MER proto-oncogene, tyrosine kinase): biochemical pActivity 6.25
- PDGFRB (platelet derived growth factor receptor beta): biochemical pActivity 8.64
- RET (ret proto-oncogene): biochemical pActivity 6.22
- STK10 (serine/threonine kinase 10): biochemical pActivity 6.06
- TEK (TEK receptor tyrosine kinase): biochemical pActivity 6.02
- TIE1 (tyrosine kinase with immunoglobulin like and EGF like domains 1): inhibitor; biochemical pActivity 9.13
